Organism: Homo sapiens
Source: Harmonizome dataset DisGeNET Gene-Disease Associations
Set type: disease
Association: gene-disease associations curated from genetic association studies
Measurement: genetic association by data aggregation from genome-wide association and other genetic association studies

Genes (16):
- PTPN2 (protein tyrosine phosphatase non-receptor type 2)
- STAT4 (signal transducer and activator of transcription 4)
- ANKRD55 (ankyrin repeat domain 55)
- DEK (DEK proto-oncogene)
- HLA-DRB1 (major histocompatibility complex, class II, DR beta 1)
- NOD2 (nucleotide binding oligomerization domain containing 2)
- HLA-DPB1 (major histocompatibility complex, class II, DP beta 1)
- STUB1 (STIP1 homology and U-box containing protein 1)
- PTPN22 (protein tyrosine phosphatase non-receptor type 22)
- CD247 (CD247 molecule)
- CTLA4 (cytotoxic T-lymphocyte associated protein 4)
- RBM45 (RNA binding motif protein 45)
- NDEL1 (nudE neurodevelopment protein 1 like 1)
- IL2RB (interleukin 2 receptor subunit beta)
- IL2RA (interleukin 2 receptor subunit alpha)
- HLA-C (major histocompatibility complex, class I, C)

Gene list: Iridocyclitis
Link: https://www.disgenet.org/browser/0/1/0/C0022073
